Organism: Saccharomyces cerevisiae
Source: YeastEnrichr library PPI Hubs BioGRID 2018
Set type: interaction partners of the named gene

Genes (78):
MSO1, PSG1, TOM1, TIF4631, IVY1, UBP10, VPS30, SMY1, VPS15, YIP1, PEX11, MSB3, BOI2, SEC3, GIS2, ATG18, BOI1, SPT5, YPT1, MRS6, ATG1, IRC6, ATG14, RGD1, NAB2,
SEC23, LAT1, DSS4, SSB2, VPS34, CDC5, SEC9, RPN10, HSP104, HXT1, SEC24, GYP1, GYL1, UBC, SHE2, KES1, LAS17, ATG27, MLC1, SEC15, SNC1, ATG9, ALO1, RPN1, GYP8,
YOP1, YIP4, SEC13, MDR1, CDC14, RPT5, SRO7, BPL1, MSB4, CMR1, CDC42, YIF1, GCN1, MYO2, SED5, EPO1, VPS16, ATG8, SLA1, YIP3, RPN11, TLG2, SEC2, ATG23, SBH1,
MMS22, NET1, GDI1

Gene set: SEC4
